# 15931389-table3

Organism: Homo sapiens
Source: Enrichr library GeneSigDB
Set type: gene signatures transcribed from tables of published papers
Resource: https://pubmed.ncbi.nlm.nih.gov/22110038/

Genes (10):
ANK3 BUB1 CCNB1 CES3 FGFR2 GBX2 HCFC1 MKI67 RNF2 USP22

Study: PMID:15931389
